# Hantavirus Z10 G1/G2 glycoprotein

Organism: Homo sapiens
Source: Enrichr library Virus-Host PPI P-HIPSTer 2020
Set type: human proteins that interact, or are predicted to interact, with a virus or viral protein
Resource: http://phipster.org/

Genes (26):
ATM B2M BRCA1 CTNNB1 ELAVL1 FN1 GRB2 ITGA4 LILRB1 MDM2 RB1 RBL1 RBL2 SFN SRC STAT1 STAT3 TERF1 TERF2 VCAM1 YWHAB YWHAE YWHAG YWHAH YWHAQ
YWHAZ
